GDP-mannose hydrolase activity
Escherichia coli K-12, Gene Ontology annotations

Catalysis of the reaction: GDP-mannose + H2O = GMP + mannose-1-phosphate.

Identifier: GO:0052751
Parent terms: is a pyrophosphatase activity
Aspect: molecular function
Evidence codes: IDA direct assay

Genes annotated directly (1):
- nudK (GDP-mannose hydrolase): enables, IDA PMID:16766526
